Organism: Homo sapiens
Source: miEAA, miRWalk Organs mature

microRNAs (1):
hsa-miR-1-3p

microRNA set: Adherens Junctions
